Organism: Homo sapiens
Source: miEAA, NPInter mature

microRNAs (19):
hsa-miR-125b-2-3p, hsa-miR-183-3p, hsa-miR-20a-3p, hsa-miR-2113, hsa-miR-3148, hsa-miR-3190-5p, hsa-miR-4263, hsa-miR-450b-3p, hsa-miR-507, hsa-miR-511-5p, hsa-miR-517b-3p, hsa-miR-539-5p, hsa-miR-557, hsa-miR-586, hsa-miR-640, hsa-miR-646, hsa-miR-7-1-3p, hsa-miR-7-2-3p, hsa-miR-92a-1-5p

microRNA set: KDELC2
